Gene list: GOBP_CELLULAR_RESPONSE_TO_MOLECULE_OF_FUNGAL_ORIGIN
Species: Mus musculus
Database: MSigDB 2026.2.Mm, GO biological process
Description: cellular response to molecule of fungal origin
Exact source: GO:0071226

Members (5):
- Btk (Bruton agammaglobulinemia tyrosine kinase)
- Clec7a (C-type lectin domain family 7, member a)
- Klrh1 (killer cell lectin-like receptor subfamily H, member 1)
- Scimp (SLP adaptor and CSK interacting membrane protein)
- Syk (spleen tyrosine kinase)
